HP_UNUSUAL_KLEBSIELLA_INFECTION
Homo sapiens, MSigDB 2026.2.Hs, Human Phenotype Ontology

Unusual Klebsiella infection. Increased susceptibility to Klebsiella infections as manifested by recurrent or severe/invasive infection with Klebsiella, or by Klebsiella infection occurring in an unusual anatomical location. []

Exact source: HP:5210040

Members (7):
MBL2 CYBB AK2 IL12RB1 NCF2 CYBA NCF1
